Organism: Homo sapiens
Source: Enrichr library Rare Diseases AutoRIF ARCHS4 Predictions
Set type: genes associated with a disease
Resource: https://amp.pharm.mssm.edu/geneshot/

Genes (200):
C4B, TDO2, CFHR2, MBL2, TPCN1, C2, GSN, WDTC1, SERPINA1, SLC2A2, TOM1L2, MLXIPL, DUSP3, MINK1, CHMP4B, HSD17B6, CFHR3, SERPINA7, UROC1, FGG, SEC16B, HPX, CFI, C4BPA, OTC,
CAST, ITIH1, CYP2D6, SERPINA5, RAB5B, NR1H4, ECHDC2, ORM2, A1CF, ITIH2, C1S, AOX1, TMT1A, SERPIND1, APOH, DOK4, ITIH3, ALDH2, GJB1, AMBP, UGT2B10, ANGPTL3, PLGLB2, PPP6R2, STARD10,
SLC6A2, ATRN, PLEKHM2, DNAJB2, ACSM5, ARG1, FGA, INHBC, UGT2B4, NFE2L1, ITIH4, RP11-903H12.5, SERPINF2, A2M, RALGDS, CFB, TMBIM1, HAO1, CFH, H6PD, TOM1, HNMT, TRAK1, OGDH, F7,
MST1, CTSD, CTSF, PRODH2, ERBB3, SLC25A47, MAN2B2, AGPAT3, TMEM176A, EPHX1, APOC3, C8A, SAA4, SLC22A1, MAT1A, C9, C3, ADH1A, TF, PLEKHA6, FAM222A, CYP8B1, TEF, USF2, AKR1C4,
GATM, SERPINF1, HGFAC, APOC1, SLC12A7, FGL1, F13B, RP4-608O15.3, AFM, SERPING1, PLG, CES1, HGD, NUCB1, PROS1, MTARC2, PC, AGT, CFHR5, HPR, GRINA, FMO5, POR, SLC22A7, CYP2J2,
C4A, ADH1C, RP5-966M1.6, PAH, FGB, SLCO1B1, C3P1, FTCD, ASGR2, VTN, CYP2C9, SERPINC1, ARHGEF10L, PON1, G6PC1, RXRA, GNAS, SYNPO, SAMD4A, C6, HPD, APOA5, HP, SDS, LDHD,
MAOB, HPN, DPYS, KNG1, SLC38A3, CYP2E1, ALDH4A1, GAA, ORM1, F9, AGXT, OPTN, UGT2B7, CP, CPB2, SERPINA11, RBP4, C2orf72, SLCO2B1, ALB, TCEA3, CYP4A11, TMEM127, SH3GLB2, ANG,
ZSWIM8, UGT1A4, GRN, CFHR4, F5, SERPINA4, SLC7A2, ALDH1L1, GRAMD4, HAND2, ACOX2, C1orf115, ADH4, ADH6, F11, MTND4P20, SELENOP, PRKACA, C8B, CYP2C8, APOC4-APOC2, PROC, GYS2, CYP27A1, F2

Set: Dopamine beta hydroxylase deficiency
